GO term: cytidine deaminase activity
Species: Drosophila melanogaster
Database: Gene Ontology annotations
Description: Catalysis of the reaction: cytidine + H+ + H2O = uridine + NH4 and deoxycytidine + H+ + H2O = deoxyuridine + NH4+.
Identifier: GO:0004126
Synonyms: (deoxy)cytidine deaminase activity
Parent terms: is a hydrolase activity, acting on carbon-nitrogen (but not peptide) bonds, in cyclic amidines; is a deaminase activity
Aspect: molecular function
Evidence codes: IBA biological aspect of ancestor; IEA electronic annotation

Genes annotated directly (3):
- CG8349 (uncharacterized protein): enables, IEA; IBA
- CG8360 (uncharacterized protein): enables, IEA; IBA
- CG8353 (uncharacterized protein): enables, IEA; IBA
